# ABT

Organism: Homo sapiens
Source: Probes & Drugs

Targets (9):
- CYP3A4 (cytochrome P450 family 3 subfamily A member 4): biochemical pActivity 5.2
- THPO (thrombopoietin): biochemical pActivity 6.0
- CYP1A2 (cytochrome P450 family 1 subfamily A member 2): biochemical pActivity 4.9
- ALDH1A1 (aldehyde dehydrogenase 1 family member A1): biochemical pActivity 4.4
- CHRM1 (cholinergic receptor muscarinic 1): biochemical pActivity 7.5
- CYP2D6 (cytochrome P450 family 2 subfamily D member 6 (gene/pseudogene)): biochemical pActivity 4.5
- CYP2C9 (cytochrome P450 family 2 subfamily C member 9): biochemical pActivity 4.37
- MAPT (microtubule associated protein tau): biochemical pActivity 7.55
- CYP4Z1 (cytochrome P450 family 4 subfamily Z member 1): cellular pActivity 4.92
